Pathway: Calcium signaling in the CD4+ TCR pathway
Species: Mus musculus
Database: NCI-Nature Pathway Interaction Database, Enrichment Map gene sets
Note: members projected from human orthologs

Genes (24):
Junb Rcan1 Fosl1 Nfatc1 Cabin1 Il2ra Jun Csf2 Fasl Nfatc3 Nfatc2 Prkaca Fos Ptgs2 Batf3 Cd40lg Rcan2 Chp1 Ifng Il2 Fkbp1a Il4 Akap5 Pou2f1
